Organism: Caenorhabditis elegans
Source: Alliance of Genome Resources disease annotations
Evidence codes: IEA electronic annotation

Associated genes (2):
- spe-15 (Myosin VI cargo binding domain-containing protein;Myosin motor domain-containing protein): implicated via orthology, IEA based on MYO6 (Hsa), Myo6 (Mmu)
- hum-8 (Myosin motor domain-containing protein): implicated via orthology, IEA based on MYO6 (Hsa), Myo6 (Mmu)

Disease: autosomal dominant nonsyndromic deafness 22
An autosomal dominant nonsyndromic deafness that is characterized by postlingual onset with high frequency progressive hearing loss and has material basis in mutation in the MYO6 gene on chromosome 6q14.
Identifier: DOID:0110552
Synonyms: autosomal dominant deafness 22; AUTOSOMAL DOMINANT NONSYNDROMIC HEARING LOSS 22; deafness, autosomal dominant nonsyndromic sensorineural 22; DFNA 22; DFNA22
Parent terms: is a autosomal dominant nonsyndromic deafness; is a familial hypertrophic cardiomyopathy
